Organism: Homo sapiens
Source: Enrichr library Virus-Host PPI P-HIPSTer 2020
Set type: human proteins that interact, or are predicted to interact, with a virus or viral protein
Resource: http://phipster.org/

Genes (22):
- ATM (ATM serine/threonine kinase)
- BRCA1 (BRCA1 DNA repair associated)
- CD8A (CD8 subunit alpha)
- ELAVL1 (ELAV like RNA binding protein 1)
- GRB2 (growth factor receptor bound protein 2)
- NPM1 (nucleophosmin 1)
- PSMC5 (proteasome 26S subunit, ATPase 5)
- SFN (stratifin)
- SQSTM1 (sequestosome 1)
- SRC (SRC proto-oncogene, non-receptor tyrosine kinase)
- STAT1 (signal transducer and activator of transcription 1)
- STAT3 (signal transducer and activator of transcription 3)
- TAP2 (transporter 2, ATP binding cassette subfamily B member)
- TK1 (thymidine kinase 1)
- VCAM1 (vascular cell adhesion molecule 1)
- VCP (valosin containing protein)
- YWHAB (tyrosine 3-monooxygenase/tryptophan 5-monooxygenase activation protein beta)
- YWHAE (tyrosine 3-monooxygenase/tryptophan 5-monooxygenase activation protein epsilon)
- YWHAG (tyrosine 3-monooxygenase/tryptophan 5-monooxygenase activation protein gamma)
- YWHAH (tyrosine 3-monooxygenase/tryptophan 5-monooxygenase activation protein eta)
- YWHAQ (tyrosine 3-monooxygenase/tryptophan 5-monooxygenase activation protein theta)
- YWHAZ (tyrosine 3-monooxygenase/tryptophan 5-monooxygenase activation protein zeta)

Set: Human papillomavirus type 40 early protein (gene: E1)
